Cnn3
Mus musculus, miEAA, NPInter mature

microRNAs (28):
- mmu-miR-374b-3p
- mmu-miR-150-3p
- mmu-miR-1971
- mmu-miR-369-3p
- mmu-miR-7a-1-3p
- mmu-miR-873a-5p
- mmu-miR-200b-3p
- mmu-miR-30a-3p
- mmu-miR-743a-3p
- mmu-miR-1b-5p
- mmu-miR-741-3p
- mmu-miR-690
- mmu-miR-881-3p
- mmu-miR-142a-3p
- mmu-miR-133a-3p
- mmu-miR-208a-3p
- mmu-miR-1981-5p
- mmu-miR-6240
- mmu-miR-3099-3p
- mmu-miR-30e-3p
- mmu-miR-429-3p
- mmu-miR-193a-3p
- mmu-miR-185-5p
- mmu-miR-208b-3p
- mmu-miR-3473a
- mmu-miR-7b-5p
- mmu-miR-882
- mmu-miR-200c-3p
